regulation of endopeptidase activity (GO:0052548)
Homo sapiens, miEAA, GO Annotations indirect mature

microRNAs (105):
hsa-let-7b-5p, hsa-miR-103a-3p, hsa-miR-106b-5p, hsa-miR-107, hsa-miR-1233-5p, hsa-miR-125b-5p, hsa-miR-1273h-5p, hsa-miR-1285-3p, hsa-miR-1304-3p, hsa-miR-1304-5p, hsa-miR-1306-5p, hsa-miR-140-3p, hsa-miR-147a, hsa-miR-148a-3p, hsa-miR-148b-3p, hsa-miR-149-3p, hsa-miR-152-3p, hsa-miR-15a-5p, hsa-miR-15b-5p, hsa-miR-16-5p, hsa-miR-181b-5p, hsa-miR-181d-5p, hsa-miR-1825, hsa-miR-193b-3p, hsa-miR-195-5p,
hsa-miR-199a-5p, hsa-miR-199b-5p, hsa-miR-216a-5p, hsa-miR-24-3p, hsa-miR-26a-5p, hsa-miR-26b-5p, hsa-miR-302c-3p, hsa-miR-30a-5p, hsa-miR-30b-3p, hsa-miR-3153, hsa-miR-3187-5p, hsa-miR-3197, hsa-miR-328-5p, hsa-miR-331-3p, hsa-miR-346, hsa-miR-34a-5p, hsa-miR-3689a-3p, hsa-miR-3689b-3p, hsa-miR-3689c, hsa-miR-378a-3p, hsa-miR-3925-3p, hsa-miR-424-5p, hsa-miR-4253, hsa-miR-4286, hsa-miR-4292,
hsa-miR-449a, hsa-miR-449b-5p, hsa-miR-4505, hsa-miR-4640-5p, hsa-miR-4697-3p, hsa-miR-4726-5p, hsa-miR-4728-5p, hsa-miR-4738-5p, hsa-miR-4772-3p, hsa-miR-4779, hsa-miR-484, hsa-miR-497-5p, hsa-miR-5189-5p, hsa-miR-520f-3p, hsa-miR-520h, hsa-miR-5693, hsa-miR-5787, hsa-miR-6076, hsa-miR-6089, hsa-miR-612, hsa-miR-615-3p, hsa-miR-6508-3p, hsa-miR-671-5p, hsa-miR-6721-5p, hsa-miR-6731-5p,
hsa-miR-6733-5p, hsa-miR-6736-3p, hsa-miR-6739-5p, hsa-miR-6756-5p, hsa-miR-6758-5p, hsa-miR-6765-5p, hsa-miR-6766-5p, hsa-miR-6778-5p, hsa-miR-6779-5p, hsa-miR-6780a-5p, hsa-miR-6783-5p, hsa-miR-6785-5p, hsa-miR-6787-3p, hsa-miR-6791-5p, hsa-miR-6797-3p, hsa-miR-6799-5p, hsa-miR-6805-5p, hsa-miR-6838-5p, hsa-miR-6856-5p, hsa-miR-6860, hsa-miR-6862-5p, hsa-miR-6883-5p, hsa-miR-6885-5p, hsa-miR-6890-3p, hsa-miR-7106-5p,
hsa-miR-8085, hsa-miR-874-3p, hsa-miR-891a-3p, hsa-miR-92a-3p, hsa-miR-939-3p
